Supratentorial Embryonal Tumor, Not Otherwise Specified
Homo sapiens, Harmonizome dataset DisGeNET Gene-Disease Associations

Link: https://www.disgenet.org/browser/0/1/0/C1336538
Set type: disease
Association: gene-disease associations curated from genetic association studies
Measurement: genetic association by data aggregation from genome-wide association and other genetic association studies

Genes (22):
ASCL1, BAX, BCL2, BCR, CASP8, CCND1, CDK6, CDKN2A, DLC1, DLEC1, DMBT1, DNAJC15, DYNLL1, EGFR, MPRIP, NRG1, PTEN, RASSF1, SOX2, SST, STAT3, TP53
